Organism: Mus musculus
Source: Enrichr library MGI Mammalian Phenotype Level 4 2024
Set type: genes associated with a phenotype
Resource: http://www.informatics.jax.org/

Genes (13):
- Bcl2 (B cell leukemia/lymphoma 2)
- Bmi1 (Bmi1 proto-oncogene, polycomb ring finger)
- Cacna2d2 (calcium channel, voltage-dependent, alpha 2/delta subunit 2)
- Cacnb4 (calcium channel, voltage-dependent, beta 4 subunit)
- Cftr (CF transmembrane conductance regulator)
- Fas (Fas cell surface death receptor)
- Hr (Hr, lysine demethylase and nuclear receptor corepressor)
- Itpkb (inositol 1,4,5-trisphosphate 3-kinase B)
- Nfatc2 (nuclear factor of activated T cells, cytoplasmic, calcineurin dependent 2)
- Polg (polymerase (DNA directed), gamma)
- Ptpn2 (protein tyrosine phosphatase, non-receptor type 2)
- Smad3 (SMAD family member 3)
- Tiparp (TCDD-inducible poly(ADP-ribose) polymerase)

Set: Abnormal Thymus Involution MP:0001824
